Organism: Drosophila melanogaster
Source: FlyBase phenotype annotations (phenotypic class, or the anatomical structure affected)
Aspect: phenotypic class

Genes whose perturbation gives this phenotype (33):
- SPARC (Secreted protein, acidic, cysteine-rich): SPARC<nm136> PMID:25529377; SPARC<MI00329> PMID:25529377
- LanB2 (Laminin B2): LanB2<MB04039> PMID:21387145
- Megf8 (Multiple EGF like domains 8): Megf8<Δ1> (recessive) PMID:29884872; Megf8<Δ8> (recessive) PMID:29884872; Megf8<Δ4> (recessive) PMID:29884872
- ThrRS (Threonyl-tRNA synthetase): ThrRS<41-252> (recessive)
- mora (morgana): mora<2> PMID:24643112
- gpp (grappa): gpp<CR70526-TG4.1> (recessive) PMID:37827158; gpp<XXV> (recessive) PMID:37827158
- Adsl (Adenylosuccinate lyase): Adsl<c02781> (recessive) PMID:23312286
- Echs1 (Enoyl-CoA hydratase, short chain 1): Echs1<CR00484-TG4.1> (recessive) PMID:39727068
- moi (modigliani): moi<G45R> PMID:27835648
- Ppcdc (Phosphopantothenoylcysteine decarboxylase): Ppcdc<f00839> PMID:26322826
- fbl (fumble): fbl<MI04001> PMID:26322826
- obst-A (obstructor-A): obst-A<Δ1> PMID:23826295
- Ppat-Dpck (Bifunctional Phosphopantetheine adenylyltransferase - Dephospho-CoA kinase): Ppat-Dpck<e00492> PMID:26322826
- Suv3 (Suv3 helicase): Suv3<EY12505> PMID:26152302
- Chchd3 (Coiled-coil-helix-coiled-coil-helix domain containing 3): Chchd3<D1> (recessive) PMID:27317679
- Pgcl (Pepsinogen C-like): Pgcl<1> (recessive) PMID:24403181
- eIF4EHP (eukaryotic translation initiation factor 4E homologous protein): eIF4EHP<Δ> (recessive) PMID:26721418
- not (non-stop): not<5-HA-1189> PMID:35393473
- nau (nautilus): nau<armGFP> (recessive) PMID:17376873
- pros (prospero): pros<GFP-ΔN7-KI> PMID:31866201
- sau (sauron): sau<s5379> (recessive) PMID:24786584
- Adss (Adenylosuccinate synthetase): Adss<F71> (recessive) PMID:23312286
- Optix (optix): Optix<1> (recessive) PMID:23792115
- CG13392 (uncharacterized protein): Tmem126<39-565> (recessive); Tmem126<17-1362> (recessive); Tmem126<AX372> (recessive)
- Mcr (Macroglobulin complement-related): Mcr<H25> PMID:24496626
- ver (verrocchio): ver<L162P> PMID:27835648; ver<L101P> PMID:27835648; ver<D96G> PMID:27835648
- wrm2 (wurmchen 2): wrm2<N> PMID:32361005
- Yeti (yeti): Yeti<LP1> (recessive) PMID:24652835
- heix (heixuedian): heix<AR4710> (recessive)
- jigr1 (jing interacting gene regulatory 1): jigr1<Δ> PMID:22899845
- nclb (no child left behind): nclb<2> (recessive) PMID:29065309
- ple (pale): ple<unspecified> PMID:24485457
- l(2)dtl (lethal-(2)-denticleless): l(2)dtl<c02261> PMID:22722696; l(2)dtl<f04209> PMID:22722696; l(2)dtl<Del-172> PMID:22722696; 6 more

Further genes annotated to more specific terms (47):
MTPAP, Top2, Hsc20, tup, Usp5, CIAPIN1, usp, Pka-C1, temp, Ca-beta, LTV1, wcy, Su(var)3-7, EloC, RpS2, KdelR, Cdk8, Adck1, Gmer, Treh, SdhA, NUCB1, Marf, Dis3, slmb,
Tango1, Oatp74D, tpr, Dhc64C, Pi4KIIIalpha, Catsup, PolG1, apn, unc-104, Apoltp, sov, Ykt6, lwr, cpa, Hrb27C, CRIF, LanB1, Eogt, Manf, Inx2, Rexo5, Mob4

Phenotype: lethal - all die during larval stage
A phenotype of a population that is the death of all animals in that population during the larval stage.
Identifier: FBcv:0002007
Parent terms: is a lethal - all die before end of larval stage; is a majority die during larval stage
Child terms with annotated genes: lethal - all die during first instar larval stage (21); lethal - all die during second instar larval stage (11); lethal - all die during third instar larval stage (18)
